Organism: Drosophila melanogaster
Source: Alliance of Genome Resources curated wild-type expression

Genes expressed here (11):
- ap (apterous): (third instar larval stage, RNA in situ) PMID:20040493
- bab1 (bric a brac 1): (wandering third instar larval stage, in situ reporter) PMID:12324949
- CG44247 (uncharacterized protein): (third instar larval stage, in situ reporter) PMID:31690598
- DIP-epsilon (Dpr-interacting protein epsilon): (third instar larval stage, in situ reporter) PMID:31690598
- disco (disconnected): (third instar larval stage, in situ reporter) PMID:19756755
- Dll (Distal-less): (third instar larval stage, immunohistochemistry) PMID:18495104; (third instar larval stage, immunohistochemistry) PMID:20727877; 1 more
- ds (dachsous): (third instar larval stage, RNA in situ) PMID:7601355
- eEF2 (eukaryotic translation elongation factor 2): (third instar larval stage, in situ reporter) PMID:31690598
- pb (proboscipedia): (wandering third instar larval stage, in situ reporter) PMID:24121940; (prepupal stage P1, in situ reporter) PMID:12490563
- Pura (Puratrophin-1-like): (third instar larval stage, in situ reporter) PMID:31690598
- ss (spineless): (third instar larval stage, in situ reporter) PMID:20727877

Structure: presumptive arista
Region of the antennal disc that will develop into the arista.
Identifier: FBbt:00110811
Parent terms: is a anlage; part of antennal disc
